# Papiine alphaherpesvirus 2 tegument protein VP22 (gene: UL49)

Organism: Homo sapiens
Source: Enrichr library Virus-Host PPI P-HIPSTer 2020
Set type: human proteins that interact, or are predicted to interact, with a virus or viral protein
Resource: http://phipster.org/

Genes (102):
A8MQB9, ACAP2, ANKAR, ANKDD1A, ANKK1, ANKRD18B, ANKRD20A1, ANKRD20A2P, ANKRD20A3P, ANKRD20A4P, ANKRD20A5P, ANKRD20A8P, ANKRD23, ANKRD24, ANKRD26, ANKRD28, ANKRD30BL, ANKRD31, ANKRD36B, ANKRD37, ANKRD44, ANKRD49, ANKRD55, ANKRD61, ANKRD66,
APP, ASB12, ASB13, ASB14, ASB15, ASB16, ASB18, ASB3, ASB4, ASB7, ATM, BAIAP2L2, BARD1, BRCA1, CCDC87, CDK2, CDKN2C, CRNKL1, CSNK2A1, EP300, ESR1, EZR, GRB2, GSK3B, H2BC21,
H4C1, HSPA4, HSPA8, ILK, ISG15, KIDINS220, MIB1, MIB2, MSN, MTPN, NEDD8, NFKB1, NOTCH1, PARP1, POTEE, POTEJ, PPP1R12A, PPP1R12B, PPP1R12C, PPP1R16B, PPP1R27, RAD23B, RIPK4, RPS27A, SF3A1,
SFN, SQSTM1, SRC, STAT1, STAT3, SUMO2, TANC2, TARS1, TIMM9, TNNI3K, TRIB3, TRIM28, TSG101, UBB, UBC, UBD, UBQLN3, UHRF1, USH1G, VHL, YWHAB, YWHAE, YWHAG, YWHAH, YWHAQ,
YWHAZ, ZSCAN10
